hereditary spastic paraplegia 35
Caenorhabditis elegans, Alliance of Genome Resources disease annotations

A hereditary spastic paraplegia that has material basis in mutation in the FA2H gene on chromosome 16q23.1.

Identifier: DOID:0110786
Synonyms: autosomal recessive spastic paraplegia 35; autosomal recessive spastic paraplegia 35, with or without neurodegeneration; autosomal recessive spastic paraplegia type 35; dysmyelinating leukodystrophy and spastic paraparesis; dysmyelinating leukodystrophy and spastic paraparesis with or without dystonia; FA2H-RELATED CONDITION
Parent terms: is a autosomal recessive disease; is a hereditary spastic paraplegia
Evidence codes: IEA electronic annotation

Associated genes (1):
- fath-1 (Fatty acid 2-hydroxylase): implicated via orthology, IEA based on FA2H (Hsa), Fa2h (Dme), Fa2h (Mmu)
